# HLA-DQB2

Organism: Homo sapiens
Source: miEAA, miRTarBase mature

microRNAs (4):
hsa-miR-26b-5p, hsa-miR-526b-5p, hsa-miR-369-5p, hsa-miR-548c-3p
